Organism: Homo sapiens
Source: MSigDB 2026.2.Hs, GO biological process

Members (16):
- DUOXA1 (dual oxidase maturation factor 1)
- DUOXA2 (dual oxidase maturation factor 2)
- FYN (FYN proto-oncogene, Src family tyrosine kinase)
- HDAC6 (histone deacetylase 6)
- HP (haptoglobin)
- MPV17L (MPV17 mitochondrial inner membrane protein like)
- MT3 (metallothionein 3)
- NOXA1 (NADPH oxidase activator 1)
- NOXO1 (NADPH oxidase organizer 1)
- PINK1 (PTEN induced kinase 1)
- RAC1 (Rac family small GTPase 1)
- RAC2 (Rac family small GTPase 2)
- SNCA (synuclein alpha)
- SOD2 (superoxide dismutase 2)
- STAT3 (signal transducer and activator of transcription 3)
- ZNF205 (zinc finger protein 205)

Gene list: GOBP_REGULATION_OF_HYDROGEN_PEROXIDE_METABOLIC_PROCESS
regulation of hydrogen peroxide metabolic process
Exact source: GO:0010310
